microRNA set: CUAGCAU
Species: Sus scrofa
Database: miEAA, miRBase Seed family mature

microRNAs (1):
ssc-miR-9841-3p
